GO term: short-chain carboxylesterase activity
Species: Sus scrofa
Database: Gene Ontology annotations
Description: Catalysis of the reaction: a carboxylic ester + H2O = an alcohol + a carboxylic anion, where the carboxylic chain has 8 or fewer carbon atoms.
Identifier: GO:0034338
Parent terms: is a carboxylic ester hydrolase activity
Child terms with annotated genes: acetylesterase activity (6)
Aspect: molecular function
Evidence codes: IBA biological aspect of ancestor

Genes annotated directly (1):
- ABHD15 (abhydrolase domain containing 15): enables, IBA

Further genes annotated to more specific terms (6):
- ABHD2 (abhydrolase domain containing 2, acylglycerol lipase)
- SIAE (sialic acid acetylesterase)
- ABHD1 (abhydrolase domain containing 1)
- ABHD3 (abhydrolase domain containing 3, phospholipase)
- CEL (carboxyl ester lipase)
- LOC100623616 (arylacetamide deacetylase)
